Organism: Mus musculus
Source: Gene Ontology annotations
Aspect: molecular function
Evidence codes: IBA biological aspect of ancestor; IDA direct assay; IEA electronic annotation; IMP mutant phenotype; ISO sequence orthology; ISS sequence or structural similarity

Genes annotated directly (19):
- Blmh (bleomycin hydrolase): enables, IBA; ISO
- Xpnpep3: enables, IEA; ISO; ISS; IBA
- Lta4h (leukotriene A4 hydrolase): enables, ISS; IBA; IEA; ISO
- Tpp2 (tripeptidyl peptidase II): enables, ISS; ISO
- Kdm8 (lysine (K)-specific demethylase 8): enables, IEA; ISO
- Ctsh (cathepsin H): enables, ISS; ISO; IEA
- Anpep: enables, ISO; IEA
- Ctsl (cathepsin L): enables, ISS; ISO
- Npepps: enables, ISO; IEA
- Jmjd7 (jumonji domain containing 7): enables, IEA; ISO
- Enpep: enables, ISS; ISO; IEA
- Metap2: enables, ISS; IBA; IEA; ISO
- Trhde (TRH-degrading enzyme): enables, IEA
- Dnpep: enables, IEA
- Metap1: enables, IDA (part of protein maturation) PMID:35584702; IEA; ISO
- Erap1: enables, IDA PMID:11964289; ISS; ISO; IEA
- Lnpep: enables, IMP PMID:11884418; ISO; IEA
- Plbd1 (phospholipase B domain containing 1): enables, ISS; ISO
- Naaladl1 (N-acetylated alpha-linked acidic dipeptidase-like 1): enables, ISS; IEA; ISO

Genes annotated directly: enables, IEA; ISS; ISO (4):
- Lap3
- Rnpep
- Xpnpep1
- Xpnpep2

Further genes annotated to more specific terms (8):
- Actmap (actin maturation protease)
- Aopep
- F11 (coagulation factor XI)
- Metap1d
- Mmp14 (matrix metallopeptidase 14 (membrane-inserted))
- Mmp16 (matrix metallopeptidase 16)
- Pepd (peptidase D)
- Rnpepl1

GO term: aminopeptidase activity
Catalysis of the hydrolysis of a single N-terminal amino acid residue from a polypeptide chain.
Identifier: GO:0004177
Parent terms: is a exopeptidase activity
Child terms with annotated genes: glutamyl aminopeptidase activity (1); initiator methionyl aminopeptidase activity (5); alanyl aminopeptidase activity (2); tripeptide aminopeptidase activity (1); cysteine-type aminopeptidase activity (2); metalloaminopeptidase activity (21); serine-type aminopeptidase activity (1)
